Pathway: threonine degradation
Species: Saccharomyces cerevisiae
Database: YeastCyc, ConsensusPathDB

Genes (1):
GLY1
